# LINC02428

Organism: Homo sapiens
Source: Enrichr library lncHUB lncRNA Co-Expression
Set type: genes whose expression correlates most with the named gene across public RNA-seq samples
Resource: https://amp.pharm.mssm.edu/lnchub/

Genes (100):
A1BG, ABCG5, ABCG8, ACOT12, ACSM5, ADH1A, ADH4, AFM, AGXT, AKR1D1, ALB, AMDHD1, ANG, APOA5, APOC3, APOF, ARG1, ARID3C, ASPDH, C17orf100, C6, C8A, C8B, C9, CA5A,
CFHR2, CFHR3, CFHR4, CIDEB, CPB2, CPN2, CYP2B6, CYP2C8, CYP4A22, CYP4F2, CYP8B1, DHODH, F11, F12, F2, F9, FETUB, FTCD, GBP7, GCKR, GLS2, GYS2, HAAO, HAO1, HP,
HPR, HPX, HSD17B13, HSD17B6, IL27, INHBC, ITIH1, ITIH4, KDM8, KLKB1, LCAT, LEAP2, LPA, MASP2, MAT1A, MIP, MST1, NAT2, NR1I3, OIT3, PFKFB1, PIPOX, PLGLB1, PLGLB2, PON1,
PON3, PROC, PROZ, PXMP2, RDH16, RGPD2, RIDA, SAA4, SARDH, SERPINA10, SERPINA11, SERPINA4, SLC10A1, SLC22A1, SLC22A10, SLC25A47, SLC27A5, SLC38A4, SPP2, SPRYD4, TFR2, TTC36, UGT2B10, UPB1, UROC1
